Sox4 (SRY (sex determining region Y)-box 4)
Mus musculus, TransmiR v3, ChIP-seq

Level 1: binding at a predicted promoter (42):
- mmu-mir-342
- mmu-mir-1946b
- mmu-mir-207
- mmu-mir-3064
- mmu-mir-181d
- mmu-mir-1306
- mmu-mir-101c
- mmu-mir-5621
- mmu-mir-5620
- mmu-mir-5623
- mmu-mir-688
- mmu-mir-6920
- mmu-mir-6993
- mmu-mir-25
- mmu-mir-6236
- mmu-mir-6374
- mmu-mir-106b
- mmu-mir-181c
- mmu-mir-3618
- mmu-mir-183
- mmu-mir-9768
- mmu-mir-5101
- mmu-mir-146b
- mmu-mir-1893
- mmu-mir-5106
- mmu-mir-182
- mmu-mir-12197
- mmu-mir-8109
- mmu-mir-7a-1
- mmu-mir-1894
- mmu-mir-93
- mmu-mir-1970c
- mmu-mir-6899
- mmu-mir-126a
- mmu-mir-12191
- mmu-mir-96
- mmu-mir-701
- mmu-mir-3057
- mmu-mir-7b
- mmu-mir-12193
- mmu-mir-7657
- mmu-mir-12201

Level 2: binding at a promoter supported by high-throughput data (44):
- mmu-let-7b
- mmu-let-7c-2
- mmu-let-7g
- mmu-mir-103-2
- mmu-mir-1191a
- mmu-mir-1291
- mmu-mir-17
- mmu-mir-186
- mmu-mir-18a
- mmu-mir-1934
- mmu-mir-19a
- mmu-mir-19b-1
- mmu-mir-20a
- mmu-mir-301a
- mmu-mir-3097
- mmu-mir-3098
- mmu-mir-30c-1
- mmu-mir-30e
- mmu-mir-345
- mmu-mir-3971
- mmu-mir-5121
- mmu-mir-6538
- mmu-mir-677
- mmu-mir-692-1
- mmu-mir-6928
- mmu-mir-6944
- mmu-mir-6975
- mmu-mir-6977
- mmu-mir-7016
- mmu-mir-702
- mmu-mir-7026
- mmu-mir-7036a
- mmu-mir-704
- mmu-mir-7067
- mmu-mir-707
- mmu-mir-7079
- mmu-mir-7115
- mmu-mir-7219
- mmu-mir-7238
- mmu-mir-7578
- mmu-mir-7663
- mmu-mir-8094
- mmu-mir-8097
- mmu-mir-92a-1
